# glycerophosphocholine cholinephosphodiesterase activity (GO:0047390)

Organism: Homo sapiens
Source: miEAA, GO Annotations indirect mature

microRNAs (24):
hsa-miR-4666a-5p hsa-miR-5000-3p hsa-miR-513a-3p hsa-miR-657 hsa-miR-6512-5p hsa-miR-4714-3p hsa-miR-143-5p hsa-miR-8068 hsa-miR-7-5p hsa-miR-4436a hsa-miR-3944-5p hsa-miR-1283 hsa-miR-3622b-5p hsa-miR-3665 hsa-miR-513c-3p hsa-miR-506-5p hsa-miR-298 hsa-miR-6077 hsa-miR-3606-3p hsa-miR-4748 hsa-miR-4282 hsa-miR-5087 hsa-miR-148b-3p hsa-miR-4464
